Organism: Homo sapiens
Source: Human Reference Atlas ASCT+B tables
Organ: allen brain
References: Bakken, Trygve E et al. 2021. “Comparative Cellular Analysis of Motor Cortex in Human, Marmoset and Mouse.” Nature 598 (7879): 111–19. https://doi.org/10.1038/s41586-021-03465-8.; https://doi.org/10.1038/s41586-021-03465-8

Gene markers (3):
FREM1, QRFPR, NPNT

Cell type: Inh L3-5 SST CDH3, allen brain
Located in: Primary motor cortex
